Organism: Candida parapsilosis CDC317
Source: Gene Ontology annotations
Aspect: biological process
Evidence codes: IEA electronic annotation

Genes annotated directly (1):
- CDC10 (septin): acts upstream of or within, IEA

GO term: spore membrane bending pathway
The process in which a bending force is generated in the prospore membrane to form the characteristic curved shape of the prospore.
Identifier: GO:0070583
Synonyms: ascospore-type prospore membrane bending; forespore membrane bending; FSM bending
Parent terms: is a membrane organization; is a meiotic cell cycle process; part of ascospore-type prospore membrane formation
